Set: Melatonin
Organism: Homo sapiens
Source: Harmonizome dataset CTD Gene-Chemical Interactions
Set type: chemical
Association: gene-chemical associations by manual literature curation
Measurement: association by literature curation
A member of the class of acetamides that is acetamide in which one of the hydrogens attached to the nitrogen atom is replaced by a 2-(5-methoxy-1H-indol-3-yl)ethyl group. It is a hormone secreted by the pineal gland in humans. (Chemical Entities of Biological Interest Ontology, CHEBI_16796)
Link: http://ctdbase.org/detail.go?type=chem&acc=D008550

Genes (121):
- ACHE (acetylcholinesterase (Yt blood group))
- AGT (angiotensinogen)
- AKT1 (AKT serine/threonine kinase 1)
- ALB (albumin)
- APP (amyloid beta precursor protein)
- AR (androgen receptor)
- ATF2 (activating transcription factor 2)
- ATF4 (activating transcription factor 4)
- ATF6 (activating transcription factor 6)
- BAD (BCL2 associated agonist of cell death)
- BAK1 (BCL2 antagonist/killer 1)
- BAX (BCL2 associated X, apoptosis regulator)
- BCL2 (BCL2 apoptosis regulator)
- BCL2L1 (BCL2 like 1)
- BID (BH3 interacting domain death agonist)
- CASP12 (caspase 12 (gene/pseudogene))
- CASP3 (caspase 3)
- CASP8 (caspase 8)
- CASP9 (caspase 9)
- CAT (catalase)
- CCK (cholecystokinin)
- CCL2 (C-C motif chemokine ligand 2)
- CCNB1 (cyclin B1)
- CCND1 (cyclin D1)
- CDK1 (cyclin dependent kinase 1)
- CDK4 (cyclin dependent kinase 4)
- CDKN1A (cyclin dependent kinase inhibitor 1A)
- CKB (creatine kinase B)
- CTSB (cathepsin B)
- CYP19A1 (cytochrome P450 family 19 subfamily A member 1)
- CYP1A1 (cytochrome P450 family 1 subfamily A member 1)
- CYP1A2 (cytochrome P450 family 1 subfamily A member 2)
- CYP1B1 (cytochrome P450 family 1 subfamily B member 1)
- CYP2C19 (cytochrome P450 family 2 subfamily C member 19)
- CYP2E1 (cytochrome P450 family 2 subfamily E member 1)
- DDIT3 (DNA damage inducible transcript 3)
- DRD2 (dopamine receptor D2)
- EIF4EBP1 (eukaryotic translation initiation factor 4E binding protein 1)
- ERN1 (endoplasmic reticulum to nucleus signaling 1)
- ESR1 (estrogen receptor 1)
- ESR2 (estrogen receptor 2)
- FAS (Fas cell surface death receptor)
- FASLG (Fas ligand)
- FGF9 (fibroblast growth factor 9)
- FN1 (fibronectin 1)
- FOS (Fos proto-oncogene, AP-1 transcription factor subunit)
- FSHB (follicle stimulating hormone subunit beta)
- G6PD (glucose-6-phosphate dehydrogenase)
- GAP43 (growth associated protein 43)
- GFAP (glial fibrillary acidic protein)
- GGT1 (gamma-glutamyltransferase 1)
- GPT (glutamic--pyruvic transaminase)
- GSK3B (glycogen synthase kinase 3 beta)
- GSR (glutathione-disulfide reductase)
- HMOX1 (heme oxygenase 1)
- HSPA5 (heat shock protein family A (Hsp70) member 5)
- HSPA9 (heat shock protein family A (Hsp70) member 9)
- IFNG (interferon gamma)
- IL10 (interleukin 10)
- IL1B (interleukin 1 beta)
- IL2 (interleukin 2)
- IL6 (interleukin 6)
- INSR (insulin receptor)
- LEP (leptin)
- LHB (luteinizing hormone subunit beta)
- MAPK1 (mitogen-activated protein kinase 1)
- MAPK10 (mitogen-activated protein kinase 10)
- MAPK3 (mitogen-activated protein kinase 3)
- MAPK8 (mitogen-activated protein kinase 8)
- MAPK9 (mitogen-activated protein kinase 9)
- MAPT (microtubule associated protein tau)
- MCL1 (MCL1 apoptosis regulator, BCL2 family member)
- MKI67 (marker of proliferation Ki-67)
- MMP14 (matrix metallopeptidase 14)
- MMP2 (matrix metallopeptidase 2)
- MMP9 (matrix metallopeptidase 9)
- MTNR1A (melatonin receptor 1A)
- MTNR1B (melatonin receptor 1B)
- MTOR (mechanistic target of rapamycin kinase)
- NEFH (neurofilament heavy chain)
- NES (nestin)
- NFE2L2 (NFE2 like bZIP transcription factor 2)
- NFKB1 (nuclear factor kappa B subunit 1)
- NOS2 (nitric oxide synthase 2)
- NOS3 (nitric oxide synthase 3)
- NQO1 (NAD(P)H quinone dehydrogenase 1)
- NQO2 (N-ribosyldihydronicotinamide:quinone dehydrogenase 2)
- NR1H3 (nuclear receptor subfamily 1 group H member 3)
- NR3C1 (nuclear receptor subfamily 3 group C member 1)
- PAWR (pro-apoptotic WT1 regulator)
- PCNA (proliferating cell nuclear antigen)
- PGR (progesterone receptor)
- POMC (proopiomelanocortin)
- PPARGC1A (PPARG coactivator 1 alpha)
- PRL (prolactin)
- PTGS2 (prostaglandin-endoperoxide synthase 2)
- RARA (retinoic acid receptor alpha)
- RELA (RELA proto-oncogene, NF-kB subunit)
- RORA (RAR related orphan receptor A)
- S100G (S100 calcium binding protein G)
- SIRT1 (sirtuin 1)
- SLC22A2 (solute carrier family 22 member 2)
- SLC6A3 (solute carrier family 6 member 3)
- SNCA (synuclein alpha)
- SOD1 (superoxide dismutase 1)
- SOD2 (superoxide dismutase 2)
- SREBF1 (sterol regulatory element binding transcription factor 1)
- STAT1 (signal transducer and activator of transcription 1)
- STAT3 (signal transducer and activator of transcription 3)
- SYP (synaptophysin)
- TDO2 (tryptophan 2,3-dioxygenase)
- TF (transferrin)
- TFRC (transferrin receptor)
- TGFB1 (transforming growth factor beta 1)
- TH (tyrosine hydroxylase)
- TIMP2 (TIMP metallopeptidase inhibitor 2)
- TNF (tumor necrosis factor)
- TNFRSF1B (TNF receptor superfamily member 1B)
- TP53 (tumor protein p53)
- XBP1 (X-box binding protein 1)
- YWHAB (tyrosine 3-monooxygenase/tryptophan 5-monooxygenase activation protein beta)
